siRNA-mediated gene silencing by mRNA destabilization
Gallus gallus, Gene Ontology annotations

An siRNA-mediated post-transcriptional gene silencing pathway in which small interfering RNAs (siRNAs) direct the cleavage of target mRNAs. Once incorporated into a RNA-induced silencing complex (RISC), an siRNA will typically direct cleavage by base pairing with perfect or near-perfect complementarity to the target mRNA.

Identifier: GO:0090625
Synonyms: mRNA cleavage involved in gene silencing by siRNA; mRNA destabilization-mediated gene silencing by siRNA
Parent terms: is a mRNA destabilization; is a siRNA-mediated post-transcriptional gene silencing
Aspect: biological process
Evidence codes: IEA electronic annotation

Genes annotated directly (1):
- AGO2 (argonaute 2, RISC catalytic component): involved in, IEA
